Organism: Homo sapiens
Source: Enrichr library Virus-Host PPI P-HIPSTer 2020
Set type: human proteins that interact, or are predicted to interact, with a virus or viral protein
Resource: http://phipster.org/

Genes (42):
CBX5 VCP ESR1 BRCA1 YWHAG CTNNB1 TERF1 BAG3 TP53 SFN PLEC VHL TRAF2 TERF2 ATM GRB2 CALR YWHAZ YWHAB F2 EP300 STAT1 TAP2 MSN ABL1
ARRB2 APP EZR GZMH TRIB3 LILRB1 HSP90AB1 YWHAE YWHAQ HSP90AA1 CD8A SRC VCAM1 TK1 STAT3 YWHAH FN1

Gene set: Norovirus GII/Hu/JP/2010/GII.P7_GII.7/Musashimurayama/TAKAsanKimchi full_polyprotein 1..1697
